Relations of Homo sapiens DIAPH3 in MSigDB transcription factor motif sets, through Pathway Commons

DIAPH3 has its expression controlled by GATA6.